# cytoskeleton of presynaptic active zone (GO:0048788)

Organism: Homo sapiens
Source: miEAA, GO Annotations indirect mature

microRNAs (170):
hsa-miR-455-3p, hsa-miR-4278, hsa-miR-6773-3p, hsa-miR-603, hsa-miR-4300, hsa-miR-136-5p, hsa-miR-6873-5p, hsa-miR-513a-5p, hsa-miR-6499-3p, hsa-miR-6879-3p, hsa-miR-320a-3p, hsa-miR-4723-5p, hsa-miR-203b-3p, hsa-miR-1229-3p, hsa-miR-376a-3p, hsa-miR-4254, hsa-miR-548aj-3p, hsa-miR-650, hsa-miR-548j-3p, hsa-miR-4716-3p, hsa-miR-6726-5p, hsa-miR-6754-5p, hsa-miR-1286, hsa-miR-7158-3p, hsa-miR-130b-5p,
hsa-miR-3185, hsa-miR-4632-5p, hsa-miR-142-5p, hsa-miR-8485, hsa-miR-6838-5p, hsa-miR-613, hsa-miR-936, hsa-miR-107, hsa-miR-127-5p, hsa-miR-18a-3p, hsa-miR-3975, hsa-miR-6735-5p, hsa-miR-504-3p, hsa-miR-4775, hsa-let-7d-5p, hsa-miR-16-5p, hsa-miR-1305, hsa-miR-6511b-5p, hsa-miR-3183, hsa-miR-6787-3p, hsa-miR-4723-3p, hsa-miR-4286, hsa-miR-6734-3p, hsa-miR-3619-3p, hsa-miR-183-5p,
hsa-miR-216b-5p, hsa-miR-6870-5p, hsa-miR-1343-5p, hsa-miR-626, hsa-miR-3155a, hsa-miR-770-5p, hsa-miR-548x-3p, hsa-miR-6510-5p, hsa-miR-6731-5p, hsa-miR-6884-5p, hsa-miR-1976, hsa-miR-4310, hsa-miR-3133, hsa-miR-548ae-3p, hsa-miR-4462, hsa-miR-6511a-5p, hsa-miR-143-5p, hsa-miR-1277-5p, hsa-miR-7-1-3p, hsa-miR-3667-3p, hsa-miR-3941, hsa-miR-342-3p, hsa-miR-221-3p, hsa-miR-2467-5p, hsa-miR-920,
hsa-miR-7111-3p, hsa-miR-2355-5p, hsa-miR-15b-5p, hsa-miR-6868-3p, hsa-miR-7843-5p, hsa-miR-4430, hsa-miR-4270, hsa-miR-421, hsa-miR-195-5p, hsa-miR-6879-5p, hsa-miR-3612, hsa-miR-3065-3p, hsa-miR-1-3p, hsa-miR-3166, hsa-miR-4436b-3p, hsa-miR-4638-5p, hsa-miR-6765-5p, hsa-miR-103a-3p, hsa-miR-6732-5p, hsa-miR-6769b-3p, hsa-miR-190a-3p, hsa-miR-1307-3p, hsa-miR-505-3p, hsa-miR-5582-3p, hsa-miR-3155b,
hsa-miR-27b-3p, hsa-miR-5197-3p, hsa-miR-7-2-3p, hsa-miR-335-5p, hsa-miR-15a-5p, hsa-miR-497-5p, hsa-miR-4793-5p, hsa-miR-3652, hsa-miR-8085, hsa-miR-214-3p, hsa-miR-3619-5p, hsa-miR-4445-5p, hsa-miR-335-3p, hsa-miR-340-5p, hsa-miR-6128, hsa-miR-6794-5p, hsa-miR-432-5p, hsa-miR-591, hsa-miR-548aq-3p, hsa-miR-5196-3p, hsa-miR-5590-3p, hsa-miR-206, hsa-miR-3690, hsa-miR-122-5p, hsa-miR-485-5p,
hsa-miR-761, hsa-miR-4753-3p, hsa-miR-1247-5p, hsa-miR-362-3p, hsa-miR-376b-3p, hsa-miR-26b-5p, hsa-miR-125b-5p, hsa-miR-500b-3p, hsa-miR-186-5p, hsa-miR-5698, hsa-miR-6811-5p, hsa-miR-484, hsa-miR-6760-5p, hsa-miR-375-3p, hsa-miR-4712-5p, hsa-miR-6805-5p, hsa-miR-5190, hsa-let-7b-5p, hsa-miR-6876-3p, hsa-miR-548am-3p, hsa-miR-6873-3p, hsa-miR-1304-5p, hsa-miR-7111-5p, hsa-miR-3135b, hsa-miR-548e-5p,
hsa-miR-7157-5p, hsa-miR-939-5p, hsa-miR-548ah-3p, hsa-miR-4441, hsa-miR-1914-5p, hsa-miR-7110-3p, hsa-miR-4487, hsa-miR-3944-5p, hsa-miR-3188, hsa-miR-3912-5p, hsa-miR-7159-5p, hsa-miR-5011-5p, hsa-miR-6721-5p, hsa-miR-424-5p, hsa-miR-1910-3p, hsa-miR-27a-3p, hsa-miR-1267, hsa-miR-329-3p, hsa-miR-5591-5p, hsa-miR-320b
